Organism: Mus musculus
Source: Mouse Genome Informatics, Mammalian Phenotype annotations of single-gene genotypes

Genes whose perturbation gives this phenotype (33):
- Zfp750 (zinc finger protein 750): Zfp750<tm1b(EUCOMM)Wtsi>/Zfp750<tm1b(EUCOMM)Wtsi> PMID:37115925
- Dgat2 (diacylglycerol O-acyltransferase 2): Dgat2<tm1Far>/Dgat2<tm1Far> PMID:14668353
- Lpin1 (lipin 1): Lpin1<fld>/Lpin1<fld> PMID:2050689; Lpin1<fld>/Lpin1<fld> PMID:24634820
- Angptl4 (angiopoietin-like 4): Angptl4<Gt(OST352973)Lex>/Angptl4<Gt(OST352973)Lex> PMID:17609370; Angptl4<tm1Lex>/Angptl4<tm1Lex> PMID:17609370; Angptl4<tm2Lex>/Angptl4<tm2Lex> PMID:19318355
- Gt(ROSA)26Sor (gene trap ROSA 26, Philippe Soriano): Gt(ROSA)26Sor<tm1(Gphb5)Lmac>/Gt(ROSA)26Sor<+> PMID:15699348
- Mtfmt (mitochondrial methionyl-tRNA formyltransferase): Mtfmt<em1Heb>/Mtfmt<+> PMID:36983072
- Lpin3 (lipin 3): Lpin3<tm1Reue>/Lpin3<tm1Reue> PMID:24634820
- Gpr82 (G protein-coupled receptor 82): Gpr82<tm1Shbg>/Gpr82<tm1Shbg> PMID:22216272; Gpr82<tm1Shbg>/Y PMID:22216272
- Fabp3 (fatty acid binding protein 3, muscle and heart): Fabp3<Gt(XE705)Byg>/Fabp3<Gt(XE705)Byg> PMID:21044951
- Amacr (alpha-methylacyl-CoA racemase): Amacr<tm1Jkh>/Amacr<tm1Jkh> PMID:15016763
- Sorbs1 (sorbin and SH3 domain containing 1): Sorbs1<tm1Krc>/Sorbs1<tm1Krc> PMID:17351624
- Snrk (SNF related kinase): Snrk<tm1Hxu>/Snrk<+> PMID:29298809
- Fmo5 (flavin containing monooxygenase 5): Fmo5<tm1Eshe>/Fmo5<tm1Eshe> PMID:26049045
- Gcgr (glucagon receptor): Gcgr<tm1Mjch>/Gcgr<tm1Mjch> PMID:12552113
- Jak1 (Janus kinase 1): Jak1<M1Mhda>/Jak1<+> PMID:23791841
- Entpd5 (ectonucleoside triphosphate diphosphohydrolase 5): Entpd5<tm1Rre>/Entpd5<tm1Rre> PMID:19176496
- oed (edematous): oed/oed PMID:173621
- Angptl3 (angiopoietin-like 3): Angptl3<hypl>/Angptl3<hypl> PMID:11788823
- Tmem68 (transmembrane protein 68): Tmem68<tm1a(EUCOMM)Wtsi>/Tmem68<tm1a(EUCOMM)Wtsi> PMID:37648867
- Thrsp (thyroid hormone responsive): Thrsp<tm1Cnm>/Thrsp<tm1Cnm> PMID:15890771
- Pmch (pro-melanin-concentrating hormone): Pmch<tm1Emf>/Pmch<tm1Emf> PMID:9872314
- Pik3r1 (phosphoinositide-3-kinase regulatory subunit 1): Pik3r1<tm1Khn>/Pik3r1<tm1Khn> PMID:14673165
- Ppargc1b (peroxisome proliferative activated receptor, gamma, coactivator 1 beta): Ppargc1b<tm1.1Dpk>/Ppargc1b<tm1.1Dpk> PMID:18628400
- Plin5 (perilipin 5): Plin5<tm1Tosu>/Plin5<tm1Tosu> PMID:22532565
- Plaat3 (phospholipase A and acyltransferase 3): Plaat3<tm1.1Hsul>/Plaat3<tm1.1Hsul> PMID:19136964
- Prkg1 (protein kinase, cGMP-dependent, type I): Prkg1<tm1Hfm>/Prkg1<tm1Hfm> PMID:19952371
- Lgals12 (lectin, galactose binding, soluble 12): Lgals12<tm1Ftl>/Lgals12<tm1Ftl> PMID:21969596
- Prkar2b (protein kinase, cAMP dependent regulatory, type II beta): Prkar2b<tm1Gsm>/Prkar2b<tm1Gsm> PMID:8757131; Prkar2b<tm3Gsm>/Prkar2b<tm3Gsm> PMID:23569242
- Cebpb (CCAAT/enhancer binding protein beta): Cebpb<tm1Vpo>/Cebpb<tm1Vpo> PMID:15762841
- Ppargc1a (peroxisome proliferative activated receptor, gamma, coactivator 1 alpha): Ppargc1a<tm1Dpk>/Ppargc1a<tm1Dpk> PMID:18628400
- Mfsd2a (MFSD2 lysolipid transporter A, lysophospholipid): Mfsd2a<tm1Dls>/Mfsd2a<tm1Dls> PMID:23209793
- Ptpn1 (protein tyrosine phosphatase, non-receptor type 1): Ptpn1<tm1Bpk>/Ptpn1<tm1Bpk> PMID:10066179
- Crebbp (CREB binding protein): Crebbp<Gt(U-San)112Imeg>/Crebbp<+> PMID:11818964

Further genes annotated to more specific terms (293):
Abca8b, Abcb11, Abcd3, Abhd5, Abhd6, Acacb, Acbd3, Acbd5, Acot13, Acsl5, Adipor2, Aebp1, Agrp, Ahsg, Akt1, Akt2, Aldoc, Angptl8, Ap4e1, Apoa4, Apob, Apoc3, Apoe, Apof, Apol6,
Apom, Aqp3, Arhgef4, Arr3, Arrdc3, Arv1, Asxl1, Atp13a3, Atp8b1, Bag3, Bbs5, Bmal1, Bscl2, Btbd16, C1qtnf1, C1qtnf2, C1qtnf5, C2cd4b, C3, Cacna1b, Cacna2d3, Cap2, Cat, Cav1, Cbl,
Ccdc3, Ccdc92, Ccny, Cd36, Cdkal1, Ceacam2, Cenpo, Ces1d, Ces2a, Chd7, Chrm3, Cidea, Cideb, Cidec, Cisd1, Cisd2, Cldn12, Cldn23, Clps, Cnot3, Cnpy2, Col11a2, Crbn, Creb3, Crhr2,
Crispld2, Csnk2a2, Ctsa, Cxcl14, Cyp27a1, Cyp4b1, Cyth3, D630045J12Rik, Dbnl, Dennd5b, Dgat1, Dhcr24, Dhtkd1, Diaph3, Dll1, Dnajc15, Dpp9, Dusp1, Dym, Elk4, Enam, Fabp1, Fabp4, Fabp6, Fads1,
Fam117b, Fam234b, Farp2, Fbxo10, Ffar1, Ffar3, Fgf23, Foxa1, Foxo1, Foxo6, G0s2, G6pc2, Gatm, Gc, Ghr, Gm5134, Gna11, Gnas, Gpam, Gpr146, Grhl3, Grin2d, Grin3b, Gstk1, Hells,
Helz2, Hif1an, Hint2, Hkdc1, Hnf4a, Hpn, Hsd11b1, Hsd3b7, Htr2c, Igf2bp2, Igfbp3, Il17rc, Ilrun, Inpp5k, Inppl1, Ins2, Insig1, Itprid2, Jakmip3, Jund, Kiss1r, Klb, Ldlr, Lep, Lepr,
Lif, Lipe, Lmna, Lncenc1, Lpcat3, Lpin2, Lrp6, Lyn, Lyplal1, Mapk8ip1, Mark2, Mark4, Mc3r, Mfsd1, Mgll, Mia2, Mir122, Mirc13, Mirc54, Mlxipl, Mogat2, Mpc2, Mpzl3, Mstn, Mtarc1,
Mysm1, Ncoa3, Ndufs1, Negr1, Nepn, Nfkbid, Nkx2-3, Npcd, Nr1d1, Nr2c2, Nucks1, Nxph4, Or4m1, Osbpl11, Ostm1, Pank1, Pax7, Pcdh15, Pck1, Pck2, Pde1a, Pdia6, Pfas, Pgrmc1, Phkb,
Phyh, Pik3cb, Pitpna, Pitx3, Pla2g12b, Plin2, Plin4, Pnpla2, Pnpla7, Pnpla8, Pon3, Ppard, Pparg, Ppp1r3b, Ppp5c, Prdx3, Prkab1, Prkcd, Psph, Ptpn11, Pycr1, Pycr2, Pygl, Reep1, Retn,
Rnf10, Rnf7, Saa3, Sack1g, Sar1b, Scd1, Scd2, Scp2, Scube3, Serpine1, Sertad2, Sgms2, Sh3tc1, Sik3, Sirt7, Sis, Ska2, Slain2, Slc13a5, Slc25a24, Slc27a5, Slc29a3, Slc35f6, Slc51a, Slc5a10,
Slc67a1, Slurp1, Snorc, Snx12, Socs2, Sox17, Spart, Spp1, Sra1, Srebf1, Stard10, Taco1, Tagap1, Tars3, Tbc1d22a, Tchp, Tial1, Tlr4, Tm6sf2, Tmem167, Tmem41b, Tnf, Tnip1, Tnks, Ttc39b,
Txndc5, Ubash3a, Ube2b, Ubr1, Ucp1, Ucp3, Umod, Uox, Usp20, Wac, Wdr45, Wrnip1, Wwox, Xbp1, Ywhab, Zbtb22, Zfp697, Zfp704

Phenotype: decreased triglyceride level
reduced concentration of naturally occurring esters of three fatty acids and glycerol; triglycerides are widespread in adipose tissue, commonly circulate in the blood in the form of lipoproteins, and are involved in the process of bidirectional transference of adipose fat and blood glucose with the liver
Identifier: MP:0005318
Synonyms: low triglyceride level; reduced triglyceride level
Parent terms: is a abnormal triglyceride level; is a decreased lipid level
Child terms with annotated genes: decreased circulating triglyceride level (255); decreased liver triglyceride level (92); decreased skeletal muscle triglyceride level (8); decreased cardiac muscle triglyceride level (4)
